TACR3 (Homo sapiens): relations recorded in curated interaction databases

TACR3 interacts with ABCB8 (BioGRID) [PMID 33961781]; ABHD17B (BioGRID) [PMID 33961781]; ADIPOR1 (BioGRID) [PMID 33961781]; ARFGEF3 (BioGRID) [PMID 33961781]; ARL10 (BioGRID) [PMID 33961781]; ATG2B (BioGRID) [PMID 33961781]; ATL2 (BioGRID) [PMID 33961781]; ATL3 (BioGRID) [PMID 33961781]; ATP12A (BioGRID) [PMID 33961781]; ATP1A3 (BioGRID) [PMID 33961781]; ATP2B2 (BioGRID) [PMID 33961781]; ATP2B4 (BioGRID) [PMID 33961781]; ATP2C1 (BioGRID) [PMID 33961781]; ATP7A (BioGRID) [PMID 33961781]; ATP8B2 (BioGRID) [PMID 33961781]; C2CD5 (BioGRID) [PMID 33961781]; C6orf47 (BioGRID) [PMID 33961781]; CERS5 (BioGRID) [PMID 33961781]; DCAF5 (BioGRID) [PMID 33961781]; DMXL2 (BioGRID) [PMID 33961781]; DSTYK (BioGRID) [PMID 33961781]; EIF2B5 (BioGRID) [PMID 33961781]; FAM241A (BioGRID) [PMID 33961781]; FARP2 (BioGRID) [PMID 33961781]; GPR89A (BioGRID) [PMID 33961781].
TACR3 interacts with GPR89B (BioGRID) [PMID 33961781]; GPRASP1 (HPRD) [PMID 15452121]; HMOX2 (BioGRID) [PMID 33961781]; HNF1A (BIND) [PMID 14988562]; IPO11 (BioGRID) [PMID 33961781]; KIRREL1 (BioGRID) [PMID 33961781]; KTN1 (BioGRID) [PMID 33961781]; LENG8 (BioGRID) [PMID 33961781]; LMBRD2 (BioGRID) [PMID 33961781]; MAP2K7 (BioGRID) [PMID 33961781]; MAVS (BioGRID) [PMID 33961781]; MFSD8 (BioGRID) [PMID 33961781]; MTFR1L (BioGRID) [PMID 33961781]; MYADM (BioGRID) [PMID 33961781]; NOCT (BioGRID) [PMID 33961781]; NUP35 (BioGRID) [PMID 33961781]; PALD1 (BioGRID) [PMID 33961781]; PARL (BioGRID) [PMID 33961781]; PBXIP1 (BioGRID) [PMID 33961781]; PIGA (BioGRID) [PMID 33961781]; PKP2 (BioGRID) [PMID 33961781]; PKP4 (BioGRID) [PMID 33961781]; PLEKHH3 (BioGRID) [PMID 33961781]; PPFIBP1 (BioGRID) [PMID 33961781]; PPP1R15B (BioGRID) [PMID 33961781].
TACR3 interacts with PRKD2 (BioGRID) [PMID 33961781]; PRKDC (BioGRID) [PMID 33961781]; RAB18 (BioGRID) [PMID 33961781]; RAB3B (BioGRID) [PMID 33961781]; RAB3GAP1 (BioGRID) [PMID 33961781]; RAP1A (BioGRID) [PMID 33961781]; REEP6 (BioGRID) [PMID 33961781]; RTL8C (BioGRID) [PMID 33961781]; RTN4 (BioGRID) [PMID 33961781]; SERINC1 (BioGRID) [PMID 33961781]; SNX27 (BioGRID) [PMID 33961781]; SUN2 (BioGRID) [PMID 33961781]; TAC1 (BioGRID/HPRD) [PMID 8702757, 9272936]; TAC3 (HPRD) [PMID 8990205]; TAC4 (HPRD) [PMID 11786503]; TCAF2 (BioGRID) [PMID 33961781]; THNSL1 (BioGRID) [PMID 33961781]; TMEM11 (BioGRID) [PMID 33961781]; TMEM38B (BioGRID) [PMID 33961781]; TSPAN15 (BioGRID) [PMID 33961781]; TTYH3 (BioGRID) [PMID 33961781]; TVP23C (BioGRID) [PMID 33961781]; UBE2Q1 (BioGRID) [PMID 33961781]; USP20 (BioGRID) [PMID 33961781]; VRK2 (BioGRID) [PMID 33961781].
TACR3 interacts with ZDHHC13 (BioGRID) [PMID 33961781]; ZDHHC17 (BioGRID) [PMID 33961781].